Compound: omeprazole
Species: Homo sapiens
Database: DSigDB
Evidence: approved drug, ChEMBL activity

Targets (15):
- CBX1 (chromobox 1): Potency 14125.4 nM
- CYP2D6 (cytochrome P450 family 2 subfamily D member 6 (gene/pseudogene))
- VDR (vitamin D receptor): Potency 39810.7 nM; Potency 89125.1 nM; Potency 2667.9 nM
- NFE2L2 (NFE2 like bZIP transcription factor 2): Potency 27306.0 nM
- CYP1A2 (cytochrome P450 family 1 subfamily A member 2)
- EHMT2 (euchromatic histone lysine methyltransferase 2): Potency 1412.5 nM; Potency 1584.9 nM
- MCL1 (MCL1 apoptosis regulator, BCL2 family member): IC50 3144.81 nM
- MAPT (microtubule associated protein tau): Potency 31622.8 nM; Potency 22387.2 nM
- CYP2C19 (cytochrome P450 family 2 subfamily C member 19): Potency 2511.9 nM; AC50 2511.89 nM
- KDM4E (lysine demethylase 4E): Potency 25118.9 nM; Potency 11220.2 nM
- BAZ2B (bromodomain adjacent to zinc finger domain 2B): Potency 31622.8 nM
- HPGD (15-hydroxyprostaglandin dehydrogenase): Potency 28183.8 nM
- CYP3A4 (cytochrome P450 family 3 subfamily A member 4): Potency 10000.0 nM; AC50 10000.0 nM
- KDM4A (lysine demethylase 4A): Potency 28183.8 nM
- CYP2C9 (cytochrome P450 family 2 subfamily C member 9)
